# negative regulation of protein modification by small protein conjugation or removal

Organism: Homo sapiens
Source: Harmonizome dataset GO Biological Process Annotations
Set type: biological process
Association: gene-biological process associations from curated gene annotations
Measurement: association by literature curation

Any process that stops, prevents or reduces the frequency, rate or extent of protein modification by small protein conjugation or removal. (Gene Ontology, GO_1903321)

Genes (116):
ABL1, ANAPC1, ANAPC10, ANAPC11, ANAPC2, ANAPC4, ANAPC5, ANAPC7, ARRB1, ARRB2, ATG5, BAG5, BUB1B, BUB3, CAPN3, CAV1, CDC16, CDC20, CDC23, CDC26, CDC27, CDK5, CHP1, CRY1, CTNNB1,
DNAJA1, FBXO5, FZR1, GCLC, GLMN, GTPBP4, HFE, HMG20B, ISG15, LIMK1, MAD2L1, MAD2L2, N4BP1, NXN, OGT, OTUB1, PARK7, PARP10, PDCL3, PELI3, PER2, PML, PRKCG, PRMT3, PSEN1,
PSMA1, PSMA2, PSMA3, PSMA4, PSMA5, PSMA6, PSMA7, PSMB1, PSMB10, PSMB2, PSMB3, PSMB4, PSMB5, PSMB6, PSMB7, PSMB8, PSMB9, PSMC1, PSMC2, PSMC3, PSMC4, PSMC5, PSMC6, PSMD1, PSMD10,
PSMD11, PSMD12, PSMD13, PSMD14, PSMD2, PSMD3, PSMD4, PSMD5, PSMD6, PSMD7, PSMD8, PSMD9, PSME1, PSME2, PSME3, PSMF1, RASD2, RPS27A, SENP2, SMAD7, SOX4, SPOPL, SUFU, SVBP, TNFAIP3,
TRIM21, TRIM39, TRIP12, UBA52, UBB, UBC, UBE2C, UBE2D1, UBE2E1, UBR5, UBXN1, UFL1, USP4, USP44, VPS28, WNT1

Link: http://amigo.geneontology.org/amigo/term/GO:1903321
